Organism: Homo sapiens
Source: Harmonizome dataset GO Molecular Function Annotations 2023
Set type: molecular function
Association: gene-molecular function associations from curated gene annotations
Measurement: association by literature curation

Genes (15):
AKR1A1, AKR1B10, AKR1C1, AKR1C3, AKR1C4, AKR1D1, AKR7A2, AKR7A3, AKR7L, ALDH3A1, KCNAB1, KCNAB2, KCNAB3, MIOX, SPR

Gene list: aldo-keto reductase (NADP) activity
Catalysis of the reaction: an alcohol + NADP+ = an aldehyde or a ketone + NADPH + H+. (Gene Ontology, GO_0004033)
Link: http://amigo.geneontology.org/amigo/term/GO:0004033
